positive regulation of neutrophil apoptotic process
Gallus gallus, Gene Ontology annotations

Any process that activates or increases the frequency, rate, or extent of neutrophil apoptotic process.

Identifier: GO:0033031
Synonyms: up regulation of neutrophil apoptosis; up-regulation of neutrophil apoptosis; upregulation of neutrophil apoptosis
Parent terms: is a positive regulation of immune system process; is a regulation of neutrophil apoptotic process; is a positive regulation of myeloid cell apoptotic process; is a positive regulation of leukocyte apoptotic process
Regulates: positively regulates neutrophil apoptotic process
Aspect: biological process
Evidence codes: IEA electronic annotation

Genes annotated directly (2):
- ANXA1 (annexin A1): involved in, IEA
- PIK3CD (phosphatidylinositol-4,5-bisphosphate 3-kinase catalytic subunit delta): involved in, IEA
